Organism: Escherichia coli K-12
Source: Gene Ontology annotations
Aspect: molecular function
Evidence codes: IBA biological aspect of ancestor; IDA direct assay; IEA electronic annotation; NAS non-traceable author statement

Genes annotated directly (1):
- gcvT: enables, IDA PMID:8375392; IEA; IBA

Complexes and other annotated entities (1):
- Glycine cleavage system complex: enables, NAS PMID:8375392

GO term: aminomethyltransferase activity
Catalysis of the reaction: N(6)-[(R)-S(8)-aminomethyldihydrolipoyl]-L-lysyl-[protein] + (6S)-5,6,7,8-tetrahydrofolate = N(6)-[(R)-dihydrolipoyl]-L-lysyl-[protein] + (6R)-5,10-methylene-5,6,7,8-tetrahydrofolate + NH4+.
Identifier: GO:0004047
Parent terms: is a hydroxymethyl-, formyl- and related transferase activity
